# Nfkbib (nuclear factor of kappa light polypeptide gene enhancer in B cells inhibitor, beta)

Organism: Mus musculus
Source: RegNetwork

Targets (28):
- Ager (advanced glycosylation end product-specific receptor)
- Zbp1 (Z-DNA binding protein 1)
- Ikbkg (inhibitor of kappaB kinase gamma)
- Nfkb2 (nuclear factor of kappa light polypeptide gene enhancer in B cells 2, p49/p100)
- Akt3 (Akt serine/threonine kinase 3)
- Rela (Rela proto-oncogene, NFKB subunit)
- Map3k7 (mitogen-activated protein kinase kinase kinase 7)
- Ticam1 (TIR domain containing adaptor molecule 1)
- Eif2ak4 (eukaryotic translation initiation factor 2 alpha kinase 4)
- Atm (ataxia telangiectasia mutated)
- Nfkb1 (nuclear factor of kappa light polypeptide gene enhancer in B cells 1, p105)
- Relb (Relb proto-oncogene, NFKB subunit)
- Eif2ak2 (eukaryotic translation initiation factor 2-alpha kinase 2)
- Tab1 (TGF-beta activated kinase 1/MAP3K7 binding protein 1)
- Ikbkb (inhibitor of kappaB kinase beta)
- Tab2 (TGF-beta activated kinase 1/MAP3K7 binding protein 2)
- Tlr3 (toll-like receptor 3)
- Ccnd1 (cyclin D1)
- Akt2 (Akt serine/threonine kinase 2)
- Akt1 (Akt serine/threonine kinase 1)
- Tnf (tumor necrosis factor)
- Dlk2 (delta like non-canonical Notch ligand 2)
- Eif2ak3 (eukaryotic translation initiation factor 2 alpha kinase 3)
- Stat6 (signal transducer and activator of transcription 6)
- Chuk (conserved helix-loop-helix ubiquitous kinase)
- Eif2ak1 (eukaryotic translation initiation factor 2 alpha kinase 1)
- Nfkbia (nuclear factor of kappa light polypeptide gene enhancer in B cells inhibitor, alpha)
- Rel (Rel proto-oncogene, NFKB subunit)
